Organism: Homo sapiens
Source: miEAA, NPInter mature

microRNAs (4):
- hsa-miR-485-3p
- hsa-miR-889-3p
- hsa-miR-16-2-3p
- hsa-miR-195-3p

microRNA set: ERAP2
